Organism: Homo sapiens
Source: DisGeNET, all sources
Class: Disease or Syndrome

Score below 0.1, mostly text-mined (9):
- ACE (angiotensin I converting enzyme)
- MBL2 (mannose binding lectin 2)
- NR3C2 (nuclear receptor subfamily 3 group C member 2)
- ROS1 (ROS proto-oncogene 1, receptor tyrosine kinase)
- SGK1 (serum/glucocorticoid regulated kinase 1)
- SHBG (sex hormone binding globulin)
- TMSB4X (thymosin beta 4 X-linked)
- SELENBP1 (selenium binding protein 1)
- CCHCR1 (coiled-coil alpha-helical rod protein 1)

Disease: Hypertensive end-organ damage
UMLS: C4324685
